Structure: adult male copulation reporting neuron
Species: Drosophila melanogaster
Database: Alliance of Genome Resources curated wild-type expression
Description: Doublesex-expressing neuron of the adult male that has its cell body in the abdominal neuromere, dendrites around the male external genitalia and ascending projections to the superior medial protocerebrum (Zhang et al., 2019). It is involved in the regulation of male mating drive (Zhang et al., 2019). There are around 25 of these neurons per organism and they are cholinergic (Zhang et al., 2019).
Identifier: FBbt:00049810
Synonyms: CRN
Parent terms: is a adult abdominal doublesex (male) neuron; is a male-specific neuron; is a adult ascending neuron; is a adult cholinergic neuron

Genes expressed here (2):
- dsx (doublesex): (adult stage, in situ reporter) PMID:31474539
- ChAT (Choline acetyltransferase): (adult stage, in situ reporter) PMID:31474539
